Transcription factor: ZNF117 (zinc finger protein 117)
Species: Homo sapiens
Database: ChEA3 tissue library, prostate
Content: genes co-expressed with the factor in samples of this tissue

Co-expressed genes (300):
ERV3-1, DMTF1, ZNF224, CFAP44, EFHC1, BAZ2B, TET2, SHPRH, ZNF493, AHI1, SECISBP2, LRP2BP, PNISR, HOOK3, NKTR, MBD5, GSAP, ZNF292, TTC14, RGPD6, INO80D, N4BP2L2, UBN2, BLTP1, AC024560.3,
NPHP3, PHC3, TIAM2, REL, USP34, B4GALNT2, FAM47E, PPP1R9A, ABI2, MYO9A, ZFP14, CCDC66, CFLAR, BCLAF3, PLEKHA5, WDR27, RUFY3, INTS6, LRRN3, ZNF506, TMEM106B, ZSCAN30, PARP8, REV3L, CPLANE1,
MDM4, LRCH3, ICA1L, ZNF529, HLA-DQA1, ZNF333, ZNF141, ARL17B, EFCAB13, ZNF33A, CCSER1, ZNF280D, SENP6, TRIM13, CEP43, ATAD2B, PLA2R1, ZNF83, SOS1, ARID1B, ZNF667, ZKSCAN8, SMAD2, BRAF, PARD3B,
ALPK1, POU5F2, ABCA5, ANKRD36, LRRTM2, ZNF562, CREBRF, DAAM1, TEX9, CLK4, FBXL2, WSB1, TIGD1, ZNF814, USP49, RAB3IP, RP11-1023L17.1, GCC2, RP11-124L9.2, ATXN3, GOLGA2P5, HYCC2, LPP, GOLGA4, KANSL1L,
ATXN7, ZNF26, NHLRC3, TBCK, TYW5, CENPC, RORA, SLC25A27, GPM6B, ZC3H6, AC092881.1, CARD8, CARINH, ZNF767P, AKAP19, GOLGB1, KRABD5, CCT6A3P, ZNF587, CCDC125, NOPCHAP1, MPDZ, NFIB, ZNF621, ZNF594,
ZMAT1, ATXN1, FRA10AC1, CC2D2A, TAS2R30, GOLGA8N, AKR1B15, SPEF2, ZNF793, NOTCH2NLA, LRRC37A3, KATNAL2, FAM241A, LONRF2, ZNF226, KIAA0825, GPR155, FAM221A, GK5, NAIP, TCAF2, ANKRD36B, RSPH3, MED28, CD302,
ZNF891, ABCA9, ZBTB20, GAB1, UTY, ZNF37BP, RP11-226E21.4, CRYBB2P1, RP11-33B1.1, ERVW-1, NSUN5P1, ALG13, USF3, DMAC2L, AC074141.3, ZNF721, TAB3, CATSPER2, GPALPP1, SMG1, HERC2P9, NXNL2, DPY19L3, OPHN1, FGF13,
LHFPL5, ZNF37A, ZNF514, TRIM38, CDKL5, FBXL20, ZDHHC15, CTD-2554C21.2, ANKLE1, ELF2, TTC3, RASGEF1B, THADA, ZDHHC17, ZNF233, STX7, PTCHD1, AC073333.1, RP11-274B21.1, ZNF704, RGPD5, TVP23C, ZNF445, CCDC122, FNTA,
TRIM52, HACD4, CLEC2D, CHD9, L3MBTL1, ZNF431, RP11-1264N5.1, CARF, GPATCH2L, N4BP2, SBF2, DOP1A, SMAD4, RPL32P3, PLEKHH2, ABCA6, SYTL4, ZNF160, ADAM32, DNAJC10, SLMAP, RP11-455G16.1, GATAD1, TPH2, CA5B,
RBM5, FSIP2, INTU, FRK, PAPPA, ASPA, SMARCA2, TSHZ2, CLHC1, DDX17, MARCHF1, AMN1, NBEA, AKAP9, C12orf76, VPS36, RP11-9J18.1, SENP7, TMEM212, GSDMB, CLMN, ARHGAP15, PBX1, GTF2IRD2, ANKRD12,
KYNU, RICTOR, NPIPB4, ODF2L, ZNF708, MAGI2, CBLB, APOL4, KLRD1, CLN5, ZNF587B, DNMT3A, CEP95, ATP9B, RPAP2, MPV17L, NHLRC2, ZKSCAN1, FAM9C, MACROD2, KIR3DX1, SLF2, ZNF841, ZNF577, ZNF417,
DPY19L2P1, RBM6, ZEB2, AGO3, GPLD1, ZNF611, PXYLP1, DDHD1, KMT2A, CEP68, ZNF660, SPDYE16, CNKSR3, RABGAP1L, COA1, ACSM2A, PHF3, FAM227A, ABRAXAS1, VPS13C, ITK, KALRN, ZNF519, RGS17, MTRFR
